HuBMAP ASCT+B Annotations
Organism: Homo sapiens
Source: Harmonizome
Anatomical structure and cell type biomarker annotations from the HuBMAP ASCT+B tables

DBH, S100B, TH, UCHL1 (Spleen_CT1_Catecholaminergic Neuron)
EDNRA (Brain_CT2_DLCT6b 106)
DNASE1L3, GPM6A, NR2F2, PECAM1, PLVAP (Kidney_CT1_Ascending Vasa Recta Endothelial Cell)
FAM163A (Brain_CT2_Exc L6 THEMIS SLN)
ABI3BP, VIP (Brain_CT2_CGE 294)
EBF2, ST8SIA6 (Brain_CT2_Splat 363)
HOXD3, TSPAN18 (Brain_CT2_Splat 349)
CCR7, CD28, CD3D, CD4, CD8A, SELL (Lymph node_CT1_Naive CD8+ T cell)
APOD, DCN, PTGDS (Prostate gland_CT1_periprostatic fibroblast)
CD27, CD44, CR2, ENTPD1, PECAM1, THY1 (Palatine tonsil_CT2_plasma cell CD21)
PRLR, TAC1, TCF7L2 (Brain_CT2_Splat 367)
CBLN4, RGS5, SLC9A9 (Brain_CT2_Inh L2 PVALB FRZB)
GJA4, IGFBP3, PECAM1 (Prostate gland_CT2_endothelial cell of artery)
CXCL14, NDNF, NMBR (Brain_CT2_CGE 286)
GFRA1, PENK, TAC1 (Brain_CT2_EMSN 222)
ADGRG6, PROM1 (Brain_CT2_MGE 250)
ARHGAP42, MYO5B, POSTN, WIF1 (Brain_CT2_Inh L2-5 PVALB RPH3AL)
MT1E, MT1G, MT1H (Knee_CT2_Regulatory Chondrocyte 2)
ADGRE1, CD74, CSF1R, FCGR1A, FLT3, ITGAX (Liver_CT1_conventional Dendritic cell)
SQSTM1 (Large intestine_CT1_keratinocyte)
CRYBA2 (Small intestine_CT1_endocrine lineage cell)
CLDN5, CLEC14A, ECSCR, NOTCH4 (Pulmonary vascular system_CT1_pulmonary artery endothelial cell)
HPSE2, ITM2A, PVALB (Brain_CT2_Thex 452)
LEF1, TFAP2B (Brain_CT2_Splat 359)
CXCL14, FOXP2, ISL1 (Brain_CT2_MSN 219)
CDH5, PECAM1, TEK, TIE1 (Blood vasculature_CT1_blood vessel endothelial cell)
ETV1 (Brain_CT2_URL 311)
ADAMTS20, PENK, SPON1 (Brain_CT2_Inh L5-6 SST C4orf26)
HOXB3, LMX1B (Brain_CT2_Splat 345)
FSHR (Brain_CT2_Exc L3-5 RORB TNNT2)
